Organism: Sus scrofa
Source: Gene Ontology annotations
Aspect: biological process
Evidence codes: IEA electronic annotation

Genes annotated directly (1):
- LRCH4 (leucine rich repeats and calponin homology domain containing 4): involved in, IEA

Further genes annotated to more specific terms (1):
CCDC134

GO term: positive regulation of toll-like receptor signaling pathway
Any process that activates or increases the frequency, rate, or extent of toll-like receptor signaling pathway.
Identifier: GO:0034123
Synonyms: positive regulation of TLR signaling pathway; positive regulation of toll-like receptor signalling pathway
Parent terms: is a regulation of toll-like receptor signaling pathway; is a positive regulation of pattern recognition receptor signaling pathway
Regulates: positively regulates toll-like receptor signaling pathway
Child terms with annotated genes: positive regulation of MyD88-dependent toll-like receptor signaling pathway (1)
